Organism: Rattus norvegicus
Source: miEAA, miRWalk GO mature

microRNAs (4):
- rno-miR-150-5p
- rno-miR-23b-3p
- rno-miR-290
- rno-miR-342-3p

microRNA set: GO0050728 negative regulation of inflammatory response
